PLAGL2 (PLAG1 like zinc finger 2)
Homo sapiens, ChEA3 tissue library, cervix

Content: genes co-expressed with the factor in samples of this tissue

Co-expressed genes (300):
SPATA2 SF1 RBM14 POM121C YTHDF1 CYREN KLF5 ISG20L2 MED26 POM121 POM121B ZNF530 NCOA6 BRF2 CCDC97 POLR1G BRD4 UBE2S RPL28 PEDS1 KCTD5 AC093162.5 CHAMP1 ERCC1 ZFP64
SLC9A1 CDCA5 AAR2 HMGA1 RP11-745A24.1 DNAJB2 SLC35A4 DDX27 FOSL1 SYS1 PTGDR2 RBM4 RALY RP1-128O3.5 KCNJ18 EHD1 AC012314.19 EGR1 HM13 LAMTOR1 HNRNPA0 LSM14B TMEM222 SLC25A44 GATAD2A
SH2D2A MTG2 ABCA17P NIP7 ZDHHC5 EDC3 CDK9 RELA PLEKHG6 COTL1 NOP16 IRF1 RP11-314N13.10 AC109631.1 CNOT3 TBC1D2 CCDC88C SSU72 GRPEL1 ZNF576 KCNH3 NUP62 PSME3 ZNF689 RP11-539E17.3
ARPC5L SEBOX LRRC8A GRWD1 TUBB1 PRR3 TMEM11 CAND2 DNAJB1 ZSCAN25 ARTN AC010522.1 PRCC RNF4 BCL7A OTUB1 CIZ1 CCAR2 ZNF79 BTBD18 AP000662.9 RP11-744K17.8 FHL3 ZMYND19P1 TP53TG5
USB1 GID8 TCOF1 MYL6BP1 LRRK1 BCL2L1 TMOD4 RP3-522J7.5 PRAG1 CHRNG CTC-571O20.1 ATF5 BCL3 TEAD3 IL32 U2AF1 IGHMBP2 RP11-98D18.7 RP11-680G24.4 EIF1AD GPATCH4 RP11-5P18.1 HSPA1A FOXP4 GEMIN4
RRM2 WDR1 BYSL GINS3 DNM1P34 FTLP8 KLF4P1 SPEF1 YKT6 WDR38 TPD52L2 TIGD6 RP11-203M5.6 CDCA4 MIDN ZNF408 NUP210L RPL29P14 SF3B4 SOWAHC EPAS1 MTND1P9 LMNB2 EPN1 CHERP
MRTO4 RAB8A WIZ CFAP161 MBD6 EIF4EBP1 AC073072.1 TTC7A MYRF THRSP SGTA C11orf24 MAGEA2B COX19 FAM86B3P HMBS GLS2 RP11-22C8.1 EIF5 PROSER1 ITPK1 ARHGAP1 SF3A1 AC073063.10 DNM1P38
RP11-779O18.2 RP1-261D10.1 SYNPO TUBB4B ZC3H12A H4C15 DOC2GP RPL29P2 GCC1 UBE2Z AC019206.1 RCOR1 KCNJ12 SLC10A1 ZNF142 PPP6R1 RAB41 MAP3K14 ZNF319 FUBP3 MARK2 FOXL1 CCNK CNN2 PABPC1P1
STX1A KLK4 RP11-548K12.4 DCPS SMARCD1 GPATCH3 RPL7AP6 RBM15B CIMAP1A TSSK4 SACK1E RXRA AHSA1 TEX22 JADE2 ATXN2L INTS5 AL365181.1 PI4KB ADRM1 ZNF746 RP11-1109M24.12 TTC21A POLR2E PPP4C
KRT87P MYC LYPLA2 SAMD4B RNF167 SNRPGP5 ZNF687 RFWD3 AC107081.1 LRRC47 TUFT1 NKIRAS2 PNO1 RBM22 RPL31P47 BANF1P3 FAM222B DMAC2 UBE2J2 RP11-1017G21.3 WASF2 MRPL53P1 TNIP1 PPP2R1A LARP1P1
CTC-281F24.5 CCDC71 RP11-63K6.1 H2BC16P SMG7 RP13-488H8.1 AC242988.1 PHF19 SMYD5 ZNF473 TAF4 ARL10 ZNF304 DTX2 PDRG1 UPF1 PACS1 RP11-434D2.9 TTC24 FNDC8 TRAF2 FZD8 SLC20A2 RP11-757C15.4 CTBP1
DQX1 MEPCE PRRC2A SPINDOC HIGD1AP13 CBL SURF2 ACOT7 SCGB3A2 RPL7AP65 S100A16 FOXC2 SKI SLA2 ZNF416 SHC1 ELOF1 BRME1 RP13-122B23.9 SDCBP2 DEDD BCAN DPRXP1 CFAP141 BCL7B
